Organism: Homo sapiens
Source: ChEA3 tissue library, all tissues
Content: genes co-expressed with the factor in samples of this tissue

Co-expressed genes (300):
CFAP69, OR51K1P, SPATA6L, MCIDAS, HTN1, CCDC169, OR51I1, INTU, CCDC122, AC008072.1, FBXO15, AP002962.1, NXNL2, OLA1P3, FAM228B, WTIP, ZNF471, KCNV1, XRCC2, TEX9, ZNF670-ZNF695, TIGD1, INO80C, LINC02898, AL023806.1,
LHFPL5, MCF2L2, CCDC30, ZC3H11D, LDHAL6CP, FRK, IGFL4, PGBD2, ZNF37A, RPAP2, ARHGAP28, ASPA, ASB3, PCDHA4, EFCAB6, DYNAP, POU5F2, CLN5, B4GALNT2, UGGT2, RP11-455G16.1, TPH2, MTRFR, CYB5R5, RP11-317B7.2,
CCDC125, ERVW-1, RP11-307A17.2, FGF13, TMEM212, TOGARAM2, ADAM32, LCORL, EPPIN, NOPCHAP1, SPTLC3, RP11-484L7.2, ZBTB8B, ACOT11, ABCA9, REXO1L1P, ROCK1P1, AKR1B15, AP4S1, OR11A1, TCF23, RP5-1000K24.2, GSTO2, TRAPPC3L, HELB,
TMC2, EYS, PDE6A, EFCAB3, CYB5R4, RP11-749H20.3, SRD5A1, SHISA9, TCAF2, MIPOL1, APOL4, TMEM182, TEX35, ATP10B, SULT1C5P, POTEC, GLB1L3, RP11-646I6.3, FAM47E, PKD1L2, OPRD1, TTC34, CMSS1, FOXL2NB, SLC9A4,
SHC4, STK33, KCNE4, SLC22A25, HLA-L, MPV17L, ADAMTSL3, GALR1, CTD-2311M21.2, KIAA2012, MYLK3, ZNF233, RP11-402K9.1, FAM221A, FAM241A, SLFN12L, CFAP54, FSIP2, ZDHHC15, EFCAB12, RP11-153M7.3, USHBP1, KYNU, ASB4, CAPS2,
ZNF280D, LCLAT1, ANKLE1, ZNF708, ALG11, ZNF37BP, NPFFR1, ODF2L, RP11-536C10.3, HSD17B2, ZNF793, C12orf60, DNAJC24, KIAA1328, DCDC1, C4orf36, ZNF519, ATXN3, WDPCP, C2orf81, NUDCD2, ADAMTS16, FCRL5, ATP9B, ZSCAN30,
C2orf92, CHMP1B2P, ZNF124, GPR137C, ABCC9, CFAP97D1, TTC7B, CYP27C1, WHAMMP3, RP5-1063M23.3, CDKL5, HCAR1, CYP46A1, RPS6KA5, ZNF891, RP11-453N18.1, ANKEF1, SLC14A2, CTD-2554C21.2, CNTNAP3B, PPP5D1P, RBMX2P5, FOXD4L5, PCDHGA8, ASTN2,
SFXN2, PRDM7, RP11-9J18.1, KLF8, WFDC1, RP11-526A4.1, DRC8, PLEKHA5, GTF2IP7, DDHD1, F2RL3, KIR3DX1, SZT2, RAD51D, CTC-281F24.3, CCDC144BP, SCART1, TCTN1, ZNF814, LRIG2, CA5A, ANKRD36C, RP11-74M13.4, GLIPR1L2, CCDC90B,
SULT1B1, MBD5, SBSPON, UBE2Q2P2, AC156455.2, NPAP1, FAM111B, RP11-10O17.1, PXYLP1, CFAP92, TCEANC2, RP11-551L14.4, RP11-44F14.1, MMS22L, FAM204BP, SEC14L6, RGSL1, EFHC1, HTRA4, RP11-47I22.4, CYSLTR1, TSLIG3C, INSL6, ZNF626, MYORG,
SMAD2, IQCF3, LINC00680, ZNF445, ZNF675, LECT2, AOPEP, UNC80, PATE4, KCNMB1, RP1-76C18.1, ZNF382, TBC1D32, RP11-386I23.1, ZBTB20, LRRC74B, RASEF, ZNF347, TMEM192, CLLU1, TMEM213, PDE12, ORC4, RP1-274L7.4, RSPRY1,
ZNF713, CRPPA, SAG, TRIM73, OR7D2, RP11-568K15.1, CATSPERG, DMAC2L, BET1, FGGY, RP11-286N22.8, HERC2P8, HTN3, ZNF674, GNRHR2, HERC2P5, ZNF480, TOR1AIP2, N4BP2L2, CEP112, OPRM1, MDM4, NSRP1, NCMAP, CFAP221,
CRYBB2P1, C12orf76, IP6K3, CA5B, SLC27A5, MTHFD2L, CMC2, PAAF1, TMEM67, SPATA17, ZNF426, GSG1, SIKE1, ZNF667, OPHN1, NUDT9, ALPK1, ZNF850, ASB18, HINFP, CENPK, RANBP17, C17orf75, DNAJC10, BLOC1S6

Transcription factor: PRDM5 (PR/SET domain 5)
